Organism: Homo sapiens
Source: Harmonizome dataset DisGeNET Gene-Disease Associations
Set type: disease
Association: gene-disease associations curated from genetic association studies
Measurement: genetic association by data aggregation from genome-wide association and other genetic association studies

Genes (43):
- MLH1 (mutL homolog 1)
- MAPT (microtubule associated protein tau)
- SPG21 (SPG21 abhydrolase domain containing, maspardin)
- PMS2 (PMS1 homolog 2, mismatch repair system component)
- PIK3CA (phosphatidylinositol-4,5-bisphosphate 3-kinase catalytic subunit alpha)
- TOMM40 (translocase of outer mitochondrial membrane 40)
- SEMA4A (semaphorin 4A)
- VPS13A (vacuolar protein sorting 13 homolog A)
- VCP (valosin containing protein)
- MLH3 (mutL homolog 3)
- GTF2I (general transcription factor IIi)
- PSEN1 (presenilin 1)
- KCNQ2 (potassium voltage-gated channel subfamily Q member 2)
- KMT2B (lysine methyltransferase 2B)
- RPS20 (ribosomal protein S20)
- CHMP2B (charged multivesicular body protein 2B)
- BAZ1B (bromodomain adjacent to zinc finger domain 1B)
- TBL2 (transducin beta like 2)
- RFC2 (replication factor C subunit 2)
- TGFBR2 (transforming growth factor beta receptor 2)
- KRAS (KRas proto-oncogene, GTPase)
- GRN (granulin precursor)
- MSH6 (mutS homolog 6)
- FGF14 (fibroblast growth factor 14)
- PMS1 (PMS1 homolog 1, mismatch repair system component)
- SORL1 (sortilin related receptor 1)
- FAN1 (FANCD2 and FANCI associated nuclease 1)
- C9orf72 (C9orf72-SMCR8 complex subunit)
- MSH2 (mutS homolog 2)
- EPCAM (epithelial cell adhesion molecule)
- GTF2IRD1 (GTF2I repeat domain containing 1)
- CLIP2 (CAP-Gly domain containing linker protein 2)
- ELN (elastin)
- PSEN2 (presenilin 2)
- TMEM106B (transmembrane protein 106B)
- TREM2 (triggering receptor expressed on myeloid cells 2)
- APP (amyloid beta precursor protein)
- TMEM240 (transmembrane protein 240)
- LIMK1 (LIM domain kinase 1)
- SQSTM1 (sequestosome 1)
- BMPR1A (bone morphogenetic protein receptor type 1A)
- NF2 (NF2, moesin-ezrin-radixin like (MERLIN) tumor suppressor)
- ABCA7 (ATP binding cassette subfamily A member 7)

Gene set: Dysgraphia
A writing disorder that involves a deficiency in the ability to write where the writing is distorted or incorrect, spelling difficulty, poor handwriting or trouble putting thoughts on paper. (Human Disease Ontology, DOID_4540)
Link: https://www.disgenet.org/browser/0/1/0/C0234144
